Gene set: TAF7
Organism: Homo sapiens
Source: Harmonizome dataset ENCODE Transcription Factor Targets (part 3 of 3)
Set type: transcription factor
Association: target gene-transcription factor associations by binding of transcription factor near transcription start site of gene
Measurement: transcription factor DNA-binding by ChIP-seq
TAF7 RNA polymerase II, TATA box binding protein (TBP)-associated factor, 55kDa. The intronless gene for this transcription coactivator is located between the protocadherin beta and gamma gene clusters on chromosome 5. The protein encoded by this gene is a component of the TFIID protein complex, a complex which binds to the TATA box in class II promoters and recruits RNA polymerase II and other factors. This particular subunit interacts with the largest TFIID subunit, as well as multiple transcription activators. The protein is required for transcription by promoters targeted by RNA polymerase II. [provided by RefSeq, Jul 2008] (NCBI Entrez Gene Database, 6879)
Link: http://www.ncbi.nlm.nih.gov/gene/6879

Genes, continued:
MNMIP1, BIRC5, ITFG2, P4HTM, NDUFAB1, ZNF566, PGBD4, LPP, KEAP1, WTIP, ZXDC, PHF12, STARD4, RWDD3, LOC100507250, PGP, LAMTOR1, GRM2, FAM131A, AUH, MMS19, STC1, NR6A1, SRPK2, FBXO34,
KYAT3, MAST2, MRPS18C, MYO5C, RPN2, CAVIN3, SASS6, HIVEP2, BUB1, RSAD1, STK38, FMNL2, STXBP3, MIR124-2, ZNF544, DIS3L2, AHR, ZNF577, TIGAR, ZNF627, BORCS5, GPD2, ZNF300, CHURC1, FDXR,
PARN, ZNF707, RHEB, NMB, DPH6, NCK1, LSM4, MAPK8IP2, ZFP2, XPNPEP1, POM121C, BAGE2, RNF44, TSC22D4, RPL12, SETD5, RIMS2, KIF2A, HERC4, LRFN4, ZNF317, MRPS10, CBX1, DNAJB14, DEPDC5,
SLC35B1, LOC100505549, TAF5L, SORT1, UCHL1, QTRT1, DESI1, SORBS1, AK3, APP, MAGI3, DCLRE1A, B3GALT5-AS1, BCL6B, ZCCHC3, HMGB3, PTCD1, VPS54, PCDH17, MMADHC, SPSB2, CYBC1, LMTK1, PTPRZ1, CCDC144BP,
INTS6L, HS3ST2, POLR2J, TUBA1A, H3C2, ACTN4, EXOSC6, KCNJ4, CCAR2, NABP1, RPS24, RPSA2, ATG5, ZNF543, MARCKS, NCKAP5L, RFX7, SBNO2, GFUS, RAB4A, SLC7A5, GATAD1, PDHX, H2BC17, PPP2R3C,
SMARCA5, SRM, SUPV3L1, HNRNPLL, AIDA, CEP295, TSEN54, CS, PIGC, TTF1, PREP, NACA, BBS10, SF3B1, MRPS17, OSGEP, RPN1, NDUFS6, ZNF771, ABCA1, GPX4, ZNF721, RPRD1B, CHKA, SLC49A4,
C1GALT1, KHNYN, LIMS1, TRIP13, SHOC2, SPINT2, AFG2B, UBAP1, DDX31, AP1S2, H2BC18, ITGB5, LBX2, METTL6, TRAPPC12, ELMO1, SLC2A8, CNPY2, ZNF276, ZNF528, GEMIN4, CFAP410, RPRD2, C1orf122, PKMYT1,
COQ6, PRC1, NECTIN1, VAT1L, STOML2, SDF2, TRAPPC9, ABCA3, TOMM5, KANSL1L, LOC283731, RNASEH2C, MIR18A, WNK3, SART3, CREB1, XPOT, SPOUT1, SNORA6, INO80, SNHG11, H2AC13, MAP3K20, PNKP, PCDHAC1,
SNORD58B, GOLT1B, ADRM1, CHAC2, KDM2B, IMPA2, CYB5D2, PRR13, HSPA1L, CFAP20DC, RTN3, TCEAL1, DCAF8, GFPT1, DYNC2I2, MTRF1L, IPO7, IGF2BP2, CLK4, MIR17HG, NAA30, NDUFS5, MAK, RRAS, AGA,
MRPL53, ZNHIT3, H4C12, GUCY1A2, GABRQ, P2RY1, SGCB, DNAJC15, MYO1E, TLE3, NSMAF, MIR663B, UBAP2L, COX10, TSSC4, SNX6, SNORD58C, UBE2I, PRIM1, YES1, IPO11, PFKP, SLC39A13, PPAN-P2RY11, GRSF1,
PDLIM5, TMBIM4, MTMR3, CSRP2, ADNP2, PNPLA2, MIR302A, MYH10, LOC100270746, NET1, PATZ1, STYXL1, POLR3B, PPARD, TUBGCP4, MRPL2, ELP3, PLEKHF2, SFXN2, SPAG8, ERH, ZNF354A, EGFEM1P, RFT1, SLC25A5,
RAB3GAP2, NRDE2, LOC100288069, SCARNA16, GGA3, NEXN, ANAPC10, C1orf174, CD68, SACK1E, GNS, TFPT, TLNRD1, HSP90AB1, DEK, THAP6, MIR1468, BAGE4, PSKH1, LARGE2, GYPE, SQSTM1, ZNF675, RPS4X, PGAP2,
RAVER1, H2AC21, GSE1, OAZ3, CCNF, ZFAND6, POFUT3, LINC00612, EPB41L4B, MBD4, C8orf33, MCPH1, SGSM2, ARHGEF10L, MED14, MTERF3, SIAH1, TBP, CDK19, TONSL, PPP1CC, FERMT2, SLC71A1, SEPHS2, ZNF250,
GAS1, ALOXE3, ZNF24, ERGIC2, NEGR1, TENM4, KIF15, ZC3H3, TMEM135, CD99L2, ATP9B, RPS27, MIR1226, ADI1, GDF15, BLOC1S1-RDH5, CDS1, TMEM256, THAP2, ARID3B, FBLN1, DUS1L, ZWINT, FSCN1, MYLIP,
USP7, PMS2P3, TRAPPC6B, RNF7, AFTPH, RAB10, TCEAL9, MIR3648-1, TOP3A, MGST2, TIMELESS, LETMD1, BARD1, C5orf24, CDR2, ABITRAM, TERC, BCL2L2-PABPN1, ZSCAN31, LOC391322, SPATA2, TPI1P2, GARIN5A, SLC75A1, CCND2,
RRP7BP, GLCE, TLN1, CCND1, CDCA2, KIF23, THUMPD1, FIRRM, EMC4, KLHL8, AHCYL1, RPS2, CALB2, UBE2K, PPFIBP1, SMS, ASB3, NSFL1C, ZBED6, PIGW, ZDHHC1, SRSF4, ACTR6, GLRA3, CNEP1R1,
ALDH3A2, RNF114, CHD1L, CEBPG, CDCA4, SELENOV, COA4, MIR618, GJC2, PTPN9, TYW1, MIR1253, EIF3J, CCDC85B, HSF1, PPM1H, C19orf73, RBM45, EIF2AK4, TRIM59, KLHL26, ARPC5L, TMED4, RWDD2B, ZNF841,
CCDC122, NUP85, POLDIP2, REEP5, PSMG1, THRB, TOP2B, PLEKHH2, MRPL12, SSR1, NOTCH2NLA, METTL1, MRPL48, ESRP1, FAM216A, ALG12, ATP5MJ, TOR1AIP1, IP6K2, DHPS, SRGN, LAMA5, NAP1L4, CKS1B, UQCC3,
DHRS13, PRDM10, SELENOH, LAPTM4B, RPL36AL, DPY30, CDC73, PHYH, FTSJ3, HIVEP1, UBE2G2, HSDL2, B4GALT4, METTL13, ZKSCAN8, POLD1, ST7, PGS1, SLC25A33, RNLS, FKBP4, EPCAM, HSPA9, SAR1B, SFPQ,
SPMIP4, CD2AP, MAGOHB, TIMMDC1, HCFC1R1, BSCL2, TEFM, CALR, DUSP6, SLC38A12, SNRPE, RRN3P1, BRD3, NT5DC1, CBR4, RNFT2, CCNYL1, TAF5, DEGS1, GPHRB, ZNF44, LARS1, EME2, MORF4L1, PEDS1-UBE2V1,
ARB2A, RTEL1-TNFRSF6B, MAIP1, IPO9, GEM, ZFP36L1, SAP18, PGAM5, HGSNAT, ALYREF, MUC1, YPEL1, RFX5, B4GALT7, LNX2, LMBRD1, MAGOH, RLIG1, YWHAZ, RSPH1, ATXN1L, PRSS8, CARF, GART, RNF130,
RRN3P3, LINC00485, MCF2L2, COG2, ZNF205, UBE2G1, HNRNPU, FBXL7, NAA16, PES1, TLK2, RGS7BP, HNRNPH3, MYLK-AS1, TSPOAP1, TATDN3, ARMCX4, RPL41, RPP14, ZNF746, MAML1, TMEM192, MRPL44, FGFR1, YWHAQ,
HP1BP3, SRSF8, BUD13, TELO2, IER2, RPL14, SPATA6, DR1, RMI2, PRUNE2, DDI2, DDIT4, NPDC1, TRAK2, TSTD2, TMEM245, CDK16, HBS1L, PCLAF, CANX, SNORD35A, SLC25A22, BORCS7-ASMT, FGFBP3, SCAF11,
SHCBP1, PLXNB1, TMEM50A, ATF7IP2, ZFYVE21, LCORL, UACA, EIF4A1, COL4A2, TFDP2, FIBP, BET1, NARF, SNHG1, IER3, ZHX1, SMC5, LINC02875, PAPOLA, SELENOM, LTV1, MIR92B, TSFM, CAGE1, MITD1,
RCC1L, OXLD1, INTS14, AMOTL1, MYCBP2, SPG7, CDC26, MAP3K11, TP53INP1, LONRF1, SOX12, COXFA4L3, STX6, POLE4, KLHL23, ATAD3A, SASH1, CYB5R5, PRLHR, RERE, HAUS8, ZNF93, MAPK8IP3, MRNIP, EPHA10,
SLC7A8, FAF2, PIBF1, ORC5, RRP9, AGL, SHB, TFB1M, PYM1, RANBP3, TMEM126A, SLC25A3, LRRC41, EGR1, EMC7, ZC3H12A, RAB40C, TRIM52, AIFM2, TENT5C, ZNF69, CDK4, WDR45B, CACUL1, SNORA65,
IGFBP5, SLX4IP, PHF10, KLHL20, SRBD1, CRK, CCDC88A, FIZ1, PSMD14, LOC729609, RPS8, MIA2, HCG26, MSH3, CRELD2, ATP5MF-PTCD1, MRPL54, VPS37A, ZNF425, ZNF680, FAM174C, LOC648691, NELFA, WRNIP1, CD164,
SNORA3A, AP3B1, PIH1D1, IRS1, TMEM165, RPS15, GCNT2, PLEKHA3, SIK3, REEP4, AHCTF1, TUSC3, TNFRSF21, NHLRC2, CFLAR, MEMO1, KLC4, GPS2, RAD52, STK26, MTHFD1L, GGCX, VMP1, ANLN, MTF2,
BRCC3, SP4, PSIP1, DHTKD1, KIF3C, RPP38-DT, C1orf115, BLOC1S1, TMEM196, SLMAP, OGFOD3, SEMA3C, TPCN1, AP5S1, POLR3E, DDX3Y, MACROH2A1, NDUFB6, BAHD1, ZNF10, PIERCE1, MALT1, SH3BGRL2, SNORA70, EIF2B5,
PARPBP, FAT1, SLC38A1, STK36, TUBB2B, SRXN1, NUP54, TRMU, TRA2A, H2BC11, NKAIN1, SRSF9, CGGBP1, SGTA, CFAP20, AARSD1, UBAP2, OSGEPL1, TFB2M, EPN1, NFU1, ZNF264, DDX18, PIF1, PICALM,
MIF4GD, PPP4R1L, PTGR2, H2BC14, SRRD, PDE3B, TIA1, PCMTD1, SUGT1, CAP1, PAN3, SEMA6A, CAVIN1, PHGDH, GSTO2, ZNRF3, TENT5B, COL4A1, ZNF490, MIR4426, XPC, GRIPAP1, POP4, AKIRIN2, KIF2C,
KDSR, RPLP0, LRRC24, VTRNA1-1, UBQLN4, CNOT11, CDC25A, BAIAP2, ZCCHC9, MTARC2, RSRC2, WDHD1, PLPP1, H2AZ2, ANKRD13C, CYP20A1, ZNF816, MIR182, EIF3G, RAB2A, MIR1292, DYNLL1, PIGY, TMEM185B, TSKU,
ZNF767P, MEX3A, MATN2, LOC100289511, MYSM1, OSBPL1A, TNFRSF10A, CDC20, ZNF708, PTPN13, FYRD1, HPF1, NSRP1, ETV5, SNF8, ARL13B, POLR1B, MARCHF6, RPA2, AHSA2P, TTC41P, ZBTB47, NCKIPSD, JUNB, RNF32-DT,
CXCL5, ID4, GNAI3, ORMDL2, MIR3190, GFM1, AVEN, DERL2, RPL7L1, RANBP6, FBN2, SRGAP1, SNORD10, EIF3L, PRSS27, MED1, RBBP7, KDM2A, BCKDHB, USB1, SPSB4, SNX21, CLASP2, BAGE3, PPIL4,
LDB1, ETHE1, BLCAP, CCNL1, NSL1, AAGAB, AHI1, VPS37D, DENND6A, DUSP1, ZNF738, ABCA17P, PNISR, METTL2B, EAPP, SETD9, ZNF622, PHF21A, YARS2, CHCHD5, OXNAD1, HPS3, CTDP1, RTL8C, HINT1,
PIGS, AKT1S1, CITED2, TRRAP, OSGIN2, ZCCHC2, ZFP91-CNTF, MCMBP, ARFGAP3, NUP205, NFKBIE, CHD7, DPY19L4, RTN4RL1, SYK, PRORSD1P, NGFR, DCBLD2, CCDC157, LOC100506469, TK1, SYT11, SIK1, KDELR1, BASP1,
TIMM10B, PPP1R12A, ARPIN, CCT7, ZNF814, TCF7L1, HS2ST1, TDP1, NADK2, SYNM, NUDT8, PRPF4, CDKN2AIP, TRA2B, MREG, SSU72, TALDO1, LSM1, LOC100132111, ZNF625-ZNF20, WDR11, STMN1, SOCS3, C9orf72, SNORA52,
PUS10, KLHL42, NUP107, TIPARP, ATG4B, MTFP1, VTI1B, ALKBH1, TMEM68, DIMT1, KATNA1, SYNPO2, MAP2K4, WARS1, DLGAP1, GTF2E1, STRIP1, TDG, PPM1E, RCCD1, TBL3, BAZ1A, WDR81, CSTF3, L1CAM,
NDUFC1, AKR1A1, RAB3B, GNL3L, MTPAP, CYSTM1, SAYSD1, VOPP1, HDAC1, PRPF18, PITPNC1, PIDD1, SNRPB2, MED23, FBXO7, CSPP1, MIR4469, RPE, STAU2, NSUN2, PPP2R5E, ZNF397, STRAP, GTF3C5, MAPK1,
CDK17, FAM120B, PIGU, PLK2, AP2M1, RNF8, UCK2, PRMT2, ACOT1, DAPK3, STK17B, PSMB1, DUSP5, NFE2L3, SNORD46, H3C6, SESN2, SCLY, DDX55, RAD50, MEGF9, PDCD5, GANC, KIF5B, DUSP4,
PEX12, CCNJ, KAT7, SPHK2, WDR62, TAF7, MID1IP1, STK4, KRR1, ADAMTSL3, FAM135A, MRTFA, DRAP1, SARS2, DNAJC27, MARCKSL1, ZBTB45, PLEKHA1, CREB3L2, CRIM1, HEXA, ZNF160, SUPT5H, PLA2G7, CPQ,
ODR4, PRDX6, EIF5A2, TPD52L2, LRP6, PRH1-PRR4, CPSF2, IQCN, GCLM, NXT1, FCGRT, KDM5D, AP5M1, SH3GL2, NKIRAS2, SELENOI, PAIP1, ZFP42, H3-3A, TEDC2, ACE, TAGLN, HINT2, LOC644656, H4C16,
ASH1L, NIT2, DUSP12, SMC6, CCT6A3P, FAM171B, GEN1, ID2, PARVA, HCG18, NUP188, SNORD78, BEX4, PACC1, ATAD2B, DUSP10, NLK, CHERP, GPBP1, GNB2, CLDN3, POFUT2, TSPAN6, GLUD1, NUFIP2,
D2HGDH, DOCK8-AS1, AVPI1, SLC26A6, ENDOD1, TMEM9B, PCYT1A, SLTM, AQR, HPD, EXTL2, PRADC1, JAM3, SPOCK1, TRERF1, TNFRSF13C, ZNF554, TSC22D1, DDB1, HSPA4, LUC7L2, RPS6, ZBED3, SLC43A2, TMEM237,
ZBTB34, PLCG1, HIKESHI, MDH1B, ELOVL7, SLC25A5-AS1, QKI, LTA4H, SLC6A11, PLPP3, HAP1, GUCD1, ANKRD50, FBL, SRPRA, TMEM183A, DNAL1, SMARCAD1, CITED4, KLF16, INA, H4C6, MIR150, TOMM40, STT3B,
ZC3H15, RAD23A, LIG3, EIF3A, KCNH6, ADAT2, AVL9, SRF, SMTN, DHX35, SLC10A3, HAAO, RETSAT, TBL1Y, PTAR1, EXOC2, ZNF292, TMEM11, PPP2R5A, PEX3, SPG11, MIR3124, GOLPH3, UTP18, CTDNEP1,
GSK3B, DCAF17, PARP3, ISLR2, FAM120A, NUP133, COIL, TAF9, IGF2BP3, CCT6A, TAOK1, TMEM127, AGPAT5, ZBED5, CRELD1, PRAME, SMIM7, MACIR, DLL1, SOX3, PRKAB1, DNAJB4, SLC16A10, DHX30, KDM3A,
TUBGCP2, XKR7, AIMP1, DPY19L3, PTPN4, TMEM170A, DNAJC10, IFT46, TOR1A, SLC16A6, LIN52, SF3B6, PKN3, ANK3, FAM177A1, PPP1R3B, CCDC69, TAF13, USP4, NDUFS7, NPAS4, CEP112, CPSF4, H2AC19, PLSCR1,
ZSCAN21, PNPT1, PPM1B, TRIO, BRD10, AEBP2, ETFRF1, PBDC1, HS3ST3B1, ATRNL1, TIGD7, NFYB, KLLN, CD58, RXRA, CSNK2A1, FTH1, ART5, SNORD76, FBXW11, CUZD1, USP28, TRPC4AP, H2AC7, MEF2D,
AGPAT4, SMPD4, ZNF77, CLUL1, NDUFA13, SETDB2, FRAT2, MAPDA, BAG4, FXR1, MYL12B, IDH1, SHMT1, ZNF253, MSH2, MERTK, RPS10-NUDT3, ZBED8, SAE1, C1orf198, DET1, HACE1, SNORA80B, GALNT7, ZNF519,
MIEN1, PHLPP1, SIRT1, CWC15, CLSTN1, KCTD20, ADIPOR2, ZFTRAF1, H2BC6, KAT6A, KAZN, UPF1, SKA2, CRISPLD1, RPS26, ZNF107, UCKL1, NOP56, BUD23, UBXN2A, ADPRH, TARS1, SMCO4, KIF18B, ZNF511,
RPS28, POP5, MOB1B, INTS10, HEXIM2, DIS3, WDR74, RBM43, TXNIP, ARL6IP1, CASKIN2, GSS, CTBS, ATP7B, DZIP1, KCTD10, AHSA1, ULK3, ETFA, SSX2IP, ZNF700, RNF139, NCAPH, TFG, IL6ST,
LAMP1, UEVLD, S100A1, LRFN2, SLC38A9, H2AC8, ARPC4-TTLL3, STAT5B, COG5, CIAO3, BMPR2, TM2D2, C11orf71, MCM7, NFYA, NUP160, SNRNP35, RPS6KA5, ATP1A1-AS1, TEC, AFF1, ABT1, LOC730101, MAP2, ZNF189,
RAB25, MFSD12, ACADSB, SNORD50B, ANAPC2, FAR1, ZNF860, ADM, RPL24, HJURP, STK32A, AAK1, RMND5A, SOWAHC, YPEL4, PI4KA, DIAPH3, PLEKHH1, CDC42EP1, GP1BB, POLE2, PSMD4, SYDE1, TEX30, SGPL1,
TESK2, NDUFB1, RNF103, EIF3H, TIMM29, UFD1, RBCK1, TEX10, ARL6IP4, NRARP, GRID2, CDK2AP1, NIBAN1, EPHB1, FKBP7, MYNN, PSMG3, FAM32A, PPP4R1, TMED5, NME3, ING5, TMEM39B, DCK, BDNF-AS,
CZIB, STK24, SCRN1, SPDYC, TBC1D31, CCNJL, ZNF487, ZNF273, ZMAT4, FBXO42, PIN4, SYT17, WWTR1-AS1, MON1B, LOC81691, OBSL1, SETX, IGFBP2, BRIX1, SLC25A35, NUCKS1, PKNOX1, GANAB, SNORA9, TLCD5,
CTPS1, CDK8, SERHL, SLC35A4, ZSCAN32, OST4, CUTC, ATP9A, DDX47, ARMC10, GP6, RGS5, ASXL1, F11R, NECAP1, PPP6R3, MRPS28, RBM7, ARHGEF40, MFSD2A, MTCP1, SLC25A16, BIRC6, OTUD3, KRCC1,
WNK1, SEC22A, JUN, SNORD25, TMSB10, SNORD99, PLEKHA8P1, PRPSAP1, TNFRSF10D, MDC1, ATF4, COQ7, MRPS33, SLC7A6OS, CXCL3, PDCD10, TIAM1, MRPS16, FTL, BYSL, ST6GALNAC3, NT5C3A, ADARB1, ATL1, CFL1,
ROM1, LOC440600, MATCAP2, STXBP5L, TMBIM6, MBOAT7, PSMB3, CENPH, PARP2, ARID4B, H3C13, H3C11, PTPN12, RPL19, STXBP2, ZNF496, EHMT1, JAG1, NDUFA11, WDFY2, RASA1, EIF4E, MIR3610, RFESD, NFX1,
TTC32, ENC1, ICOSLG, ELP1, TRMT10C, ENPP5, AASDHPPT, LOC284648, USP40, CLPB, GLRA1, PALB2, ZNF839, STEAP1B, SELENOF, STK11, NDUFS1, LOC643770, DYNC1H1, AGK, CLP1, HMGCR, CENPN, NMD3, TTF2,
DAG1, TSPAN12, AMD1, WDR36, FARP2, SNORD29, UBOX5, SLBP, POLR2C, MIR4754, ANXA2, HPS6, SNHG15, ARL8B, SSR3, FHIP1A, PREX2, MRPS25, ZNF879, RALBP1, C5orf15, COA6, GPR78, MIR1915HG, ANKS1A,
TXNRD2, MACO1, UBTD1, BTG2, HACL1, SLC12A2, SPATA24, CHAF1B, H2AC16, HMCES, CDK12, SYT14, CALB1, OSBPL3, ZNRF2P2, JRKL, SNORD45A, LOC100288842, TDRP, FRG1, EWSR1, BRAP, C9orf43, PFDN5, MAP4K5,
ZNF559, SPIDR, ERBIN, FBXO22, MSL2, RPL37A, FAM201A, FPGS, SMAD2, CCPG1, CNPY4, SEPTIN9, DBNDD2, ZNF878, SLC40A1, HTT-AS, PIP5K1A, KIFC2, MAP3K4, CUL4A, PCK2, TMEM38B, FAF1, SBDS, SSNA1,
NUDT9, NEMP2, NBEAL1, PIAS3, DLG4, POLB, NUDT5, NDUFS4, NR4A2, POLR3K, PPP2R1A, FGFRL1, KLF5, NYAP1, MRPL51, SLC8A2, TTPAL, ERCC6L, SCAND1, ZNF778, JOSD1, BTG3, TAF1A, PMS2P4, TRMT11,
PDIA3, NFIC, PPP1R36, PTBP2, SNORA14B, GPC4, S100PBP, ADAT1, GLO1, PSMA1, SNORA64, SDAD1, TKT, FANCC, CDK10, NEU3, RBM12B-AS1, RMP64, AP4M1, SNORD32A, ZNF428, INHA, ARHGEF19, MAD2L1BP, BDP1,
RFC5, DVL2, MRPL45, FEM1C, MORC2, SACK1B, RNF38, ASPH, USP37, LIMK1, CCDC171, PROSER1, APLP2, RTL8B, C11orf21, CDC16, CYC1, SRSF10, TAS1R1, PDCD6, AP3M1, SPTSSB, LINC00240, RNF34, ZNF516,
NAT10, PACSIN3, ELOVL1, CETN3, PMPCB, CYP3A5, SYMPK, H4C5, SFSWAP, KLRG2, TMEM60, MICOS10, PTBP1, ZNF134, CD81, MASTL, AURKB, EIF1, INO80E, LOC100131655, UBA2, LSM3, NEIL2, DLGAP4, RSF1,
INPP5A, PROSER2, LOC100288911, ZNF692, ATP11A, SHARPIN, PRPF8, POGLUT1, MGA, LIMK2, TMEM260, UHMK1, PGD, WASHC4, HOXB2, PRSS23, HIRA, MTMR12, SLFN13, POP7, CKMT2, YLPM1, RRP1B, METTL3, WFDC2,
DBR1, RHBG, CELF1, CTNNB1, DDX17, CREBL2, TMEM41A, SHLD1, TRIM24, LINC00273, ATG12, TROAP, SYAP1, SLC18B1, USP43, IPPK, MYH7B, SPATA20, SNX29, ERLIN1, ZNF48, EIF2D, NECTIN3-AS1, SP2, ACAT2,
ARL3, RPS27A, TSPAN3, ZDHHC3, RNF138, CXADR, HCFC1, KCTD6, COMT, DDX56, SELENOT, TGFBR1, ENTR1, SMARCD2, FAM43A, SEC62, DLG5, PHF8, SNORD65, CIART, BCAT1, TAF6L, SCO2, HNRNPDL, LASP1,
RMDN3, MIR3175, JRK, WAC, PTPDC1, GCC2, NANS, ANKMY2, MAP3K8, DUSP11, RAVER2, RPL10A, GBA2, BLMH, SYT4, LHFPL4, INKA2, TMEM186, ANKRD10, KHDRBS1, MICU3, COX18, NAA35, PSORS1C2, TIMP3,
RNF32, DNASE1L2, CHD4, CALM3, SRP68, NMT1, DPAGT1, GAR1, RCBTB1, RSBN1, NAE1, RSPH3, C18ORF21, TAF9B, LPCAT2, AP4E1, ISG20L2, CARD8-AS1, PHKG2, SEC14L1, NDUFA9, FZD3, BLVRA, SERPINB9, POLG2,
OXR1, APOM, KISS1R, MIER1, ABCA11P, ATRX, LOC100499489, COXFA4L2, HADHA, RAB17, NFKB2, MNAT1, CCDC7, AGO2, IFT74, POGK, PRNP, VDAC1, LBH, ADRA2A, DEPDC1B, PARP12, ABHD4, PPP2R5D, PIGK,
CLCC1, EEPD1, COX19, FBXL12, GEMIN5, HSPA2, BRWD1, RUSC2, MED20, FAAH, GK5, SCNN1A, FEM1B, RTF1, PAK4, ATRIP, GNB1L, COMMD2, TVP23C, PLK3, KPNB1, SETD1A, SOCS1, SERPINH1, CDC42SE2,
MIR302C, NDUFAF7, CSNK1E, ARMC5, MIR4795, CDC7, MCM2, ARCN1, HSD17B4, ARFGAP2, ODF2, PXMP2, EPS8, GNAQ, SLC25A51, POLR1A, HAUS2, HMGN2, COG3, RC3H2, LIN28A, UPF3A, MAGI1, ZNF414, SLC9B1,
MST1L, TSLIG2, UQCRH, FSTL1, ZFAND2A, DALRD3, ANP32E, SNORA31, ATP6V1A, LRRC10B, PPP4R2, BSDC1, WBP11, CDKAL1, MRPL23, ZNF219, GALNT12, ZBTB6, BOLA3, OCRL, L3HYPDH, ARRDC3, CRTC2, SMIM12, SPTBN1,
MARCHF4, UBAC2, CNBP, WDR24, ZCCHC8, NSMCE2, ELL2, LIAS, CLK2, SPIN2B, CHIC2, POU2F3, NMNAT1, RPL21P28, RPL29, EBAG9, TNFRSF10A-DT, MIR142, CYB5R4, SNORD36B, CCM2, MROH8, CCNB1, KIAA1191, PARP6,
FBXL13, UBE3A, MIR25, USP9X, ASAP1, DIABLO, BCL2L2, C15orf40, STIP1, WDR31, RFWD3, INTS5, STK38L, ELOVL4, NHLH2, PCNX1, TGS1, CD2BP2, NOSIP, R3HDM1, NCOA3, ACTC1, FAM20B, RPL39, PRCP,
RAD54L, SNRPD2, TRIM22, ERCC6L2, PXT1, ROCK1, FAM168B, NUP98, TSEN34, PHF5A, TRIM13, SLC6A8, GID8, GALNT18, UQCC5, PA2G4, UNC5B, URGCP-MRPS24, DCAF13, STX10, SETDB1, GCDH, DGCR6, ANP32B, C2orf76,
VAMP3, KCNH8, TM7SF3, PRKAB2, ERLEC1, SPTLC1, HMGXB4, TMEM191A, TAF1, DHCR24, EGLN3, COL18A1, DSG2, IQGAP2, MAFF, MAP3K14, RAB23, MAD1L1, TEAD1, ZNF623, HSPE1-MOB4, ZNF256, LOC100129361, ZGRF1, ITSN1,
SYP, TBC1D4, MRPS26, ATG2B, NCAM2, NOXA1, DPP3, NEAT1, PGRMC2, DBIL5P, NKIRAS1, KLHL25, AMZ2P1, DYNLL2, SELENOK, MEIG1, TPTEP1, COMMD10, GRN, CDKN1C, MIR1248, SMAD5-AS1, CCDC13, CAAP1, COX7C,
RBM17, SNTB2, LOC100507557, POLR2M, AKAP13, FAM219B, YOD1, LTN1, TADA3, ANKRD31, DBF4B, GPER1, YBX3, CHCHD10, SERPINI1, MAN1A1, PKM, ZFAND1, LARS2, TLE1, CNDP2, STAT2, TMEM198B, TMEM253, NOP14,
FBXO16, PFN1, HBEGF, ECEL1P2, SMC2, PER1, SKIC3, USP46, SERPINE2, VIPAS39, PPP3CC, CCDC134, SMARCC2, GPCPD1, RDX, BEX2, THOC5, ANKRD13A, ANKRD13C-DT, SNX19, POLR1F, CLU, SNRPF, CBLL1, RPL7A,
USP19, FNTA, MRPS24, SMURF2, DDOST, HSPA14, AP2A1, ZNF281, MSANTD2, HIGD2B, NSD2, ANAPC13, ZFYVE16, KCNG1, DLST, FBXW9, ADAMTS1, VRK1, LNX1, ARHGAP19, LOC728743, INO80D, MIR302B, PACS2, CRAT,
H3C1, ZNF816-ZNF321P, FZD8, IRAK1BP1, CDKN2D, CAMKV, SPCS1, PTPN21, NUP214, GLG1, FER, GPR107, WDSUB1, DTWD2, NUDT2, PRPF3, LRIG2, PRPF31, ABTB2, PPA2, PLAC9, APBB3, COPS5, SUCLG2, PFKM,
RAP2C, RRP8, ESYT1, NAPEPLD, RNASEH2B, CCDC24, ZNF524, SMC4, NLRX1, FAM241B, MIR4515, SYDE2, ZFP36, GJA1, ABCD3, RPSA, EIF4G1, CUL5, ATPAF1, HHATL, CLN6, RRAGA, ZNF670, ALDH1L2, SRRM3,
LOC400927, NEURL2, CRLF3, DHX33, SLC30A7, SNORD96A, ROCK2, PLXDC2, NTSR2, IKZF5, TEAD2, ARMC8, H1-4, CACNA1A, PSMB5, MRPL19, PCF11, NUDT6, MARCHF5, HECTD3, ANKS6, PDCD2, RBFOX2, BSPRY, UBE2F,
ERP29, MOB1A, COQ8A, ZRANB3, MTHFD2, MBTPS2, GRPEL2, MCM4, CNIH1, HAUS4, OGDH, TMEM65, SH2B1, ZNF672, MCC, ZNF441, ZKSCAN1, ORMDL1, SENP3-EIF4A1, ZNF121, PMS2P5, SLC11A2, PREX1, PYCARD, ACP2,
TUBGCP5, THAP9, FAM53C, CAHM, KCNN2, TMC7, SPATS2L, LRSAM1, SNORA16A, PRKAA1, YIPF3, ANAPC15, NES, CEPT1, PPP4R3A, NDUFB8, EMSY, VANGL1, DNAJC11, NMBR, CALD1, DPP9, EXOSC4, PDLIM7, SDK1,
AP1AR, EFNB2, ZNF75A, LMTK2, WWP1, LHX4, OAZ1, LDHA, UGT3A2, CASP9, PARD6B, MMP14, B3GALT6, CPLX2, COPS4, MBOAT2, CTBP1, CHMP2A, RNF2, ZNF783, FASTK, TNIK, VPS18, PCYOX1, IRF2BPL,
EME1, SPEN-AS1, CASP2, ZBED11, ULK2, SLC7A6, DNM1L, GALNT3, POLR2D, ELAVL1, TOX, MRPS5, DCAF16, ELP4, NHLRC3, PPT1, SMCR8, HCG11, ZNF280D, SERF2-C15ORF63, TRIM38, CMTR2, PGK1, TERF1, BCAT2,
TPM1, UBLCP1, SLC16A1, NCOR1, UCHL5, NQO1, KRABD3, SOCS6, SLC17A5, ERCC2, KMT2C, RCOR1, CTTN, CNNM2, SPAG4, PI4KB, CCDC71L, SRSF3, ADORA2B, TINF2, MIR4470, KCTD13, COPS8, MGST1, GAREM1,
TMEM185A, MARCHF11, NME1-NME2, MAP10, SNORA7A, MIR1281, H2AC20, RASL11B, UBALD1, PTPRS, CDCA7, CBFB, PRORP, MRPL16, PTPRN, BRINP1, GMNN, ARL4D, TAF11, MTCH1, ABCB6, HEATR6, IARS2, MELK, NRAS,
ZNF101, NDUFC2, NADK, ATP5F1E, GOSR1, DUSP16, ZDHHC5, TTTY15, H3P6, CSE1L, GON7, SDSL, POR, MFAP2, SEC61B, SIRT5, SET, LOC100507564, COMMD5, ZNF850, APEX1, TYW1B, CCDC8, LMBRD2, AGBL3,
RPS23, NPC2, PLAU, PPP2R3B, RAB28, AKAP12, TOE1, CCDC9, ITPR1, PRMT3, COL26A1, ME2, MRPS21, SEPTIN7, PEX39, CADM2, ZNF331, MIR663A, TYW5, NME1, ST20-AS1, DOHH, ZNF302, FOXO1, DCPS,
COQ3, CDIN1, TSG101, FMC1, PPL, DLG2, SCN8A, ZSWIM5, PCCB, MAPK3, PPDPF, SOS2, NIPBL, RPP25, CHEK1, PHKB, INSIG1, C2CD4D, PPAT, RUVBL1, TFRC, NDUFB2, ZNF180, N4BP2L2, ATG10,
ADAM23, NUDT17, ZIC3, YARS1, WDR20, EED, MIR425, RFC4, SLC25A38, LRIF1, AGRN, RNF10, ZNF429, SMARCD1, FLNA, PWWP2A, FGFR3, SNHG6, EMB, MANEAL, ATP5F1A, ARMCX1, CELSR3, MRPL30, SMAD5,
SIPA1L3, HDAC2, ALMS1, DONSON, RASSF5, HBBP1, RDH10, APAF1, SRCAP, YEATS4, OXA1L, BRD9, TMEM200B, SEC16A, XIAP, SRSF6, TANGO6, LOC148709, KCTD3, RPS29, SNRNP200, SLITRK1, C14orf119, PAN3-AS1, BUD31,
LMO4, EMC9, RBM12B, GALNT6, PSRC1, SFXN5, MIR4323, SMIM19, RCOR3, CCDC15, GPC6, RORA, C9orf163, TBL2, PRR11, UBE2D3, LOC100131564, ZNF79, GGPS1, RPL17-C18orf32, TMPO, ECI1, SSR4P1, TRAPPC14, DOCK4,
ZDHHC7, MEAK7, RMI1, IRF1, MIR4683, ICE2, ZYX, RCE1, CAB39L, VPS53, EDEM1, COPS2, MIR130A, NDUFAF1, ZER1, KLHL12, NUDCD3, MED12L, PGLS, RPL21, MAZ, TIMM8B, TEKT4P2, B3GLCT, ZNF697,
MCM5, BAGE, CMSS1, IRF2, ABRACL, CYB5R2, PRMT1, PPIL3, DUS4L, UBAC2-AS1, KCNS1, NDUFB10, PTPN2, PRDX1, HIP1, DPF2, FOXRED2, WDFY3, SLC35G1, PSMB4, CCDC18, ABHD11, GAK, SNX1, TMEM39A,
LOC100133315, MYDGF, JADE1, ZNF85, CTBP2, CCDC174, NAPG, SUPT4H1, MIR3656, UPF3B, GDI2, PSMG2, PCBD2, GAS5, PGAM1, MRPL4, ELP6, H3C8, YIPF6, ID3, CCDC117, COX7A2L, MIR3180-4, KCTD7, HELZ,
SEC61A1, MIR148B, STAU1, NAA50, HPS4, MYO6, PSMA3, NOC3L, ZNHIT2, COA1, TMEM250, FNBP1, FLJ42351, PPP1R8, LIN28B, MMS22L, PFAS, MIR3687-1, H2AC18, RPL22L1, ABL1, WDR41, ENO1-AS1, C5orf22, MIR4792,
PHC1, TAF1B, ZDHHC12, CDKN2C, NDUFA12, CEP70, RPLP2, MEPCE, ADCY2, MEIS2, MAPK8IP1, UTP20, AHNAK2, PLPPR2, MRPL50, GFM2, MTX3, FGF19, DNAJA2, APOLD1, PODXL, TMEM106A, PHOSPHO2-KLHL23, NUDT1, MECR,
KLHL21, URB2, NEO1, SLCO3A1, KDM7A, SLC3A2, SAFB2, FBXO25, SNRNP70, SLC25A36, LOC100505622, ESRG, TMEM230, EDIL3, ATP1B1, BLTP2, RUFY2, WDR12, SUMO3, CENPV, UTP3, ZEB2-AS1, CDH3, EDRF1, OIP5,
ATM, BROX, PHF19, AARS1, TTLL4, PKP4, SIN3A
